# neurotransmitter receptor cycle

Organism: Macaca mulatta
Source: Gene Ontology annotations
Aspect: biological process
Evidence codes: IEA electronic annotation

The process during which neurotransmitter receptors, anchored in some region of the synaptic membrane, are recycled via the endosome. This cycle includes release from anchoring, diffusion in the synaptic membrane to an endocytic region, endocytosis, transport to the endosome, recycling in the endosome, transport back the synaptic membrane and subsequent anchoring (trapping).

Genes annotated directly (1):
- NSG1 (neuronal vesicle trafficking associated 1): involved in, IEA

Further genes annotated to more specific terms (2):
C6H5orf47, CALY

Identifier: GO:0099627
Parent terms: is a neurotransmitter receptor transport
Child terms with annotated genes: postsynaptic neurotransmitter receptor cycle (3)
